GNB4
Homo sapiens, Harmonizome dataset Pathway Commons Protein-Protein Interactions

guanine nucleotide binding protein (G protein), beta polypeptide 4. Heterotrimeric guanine nucleotide-binding proteins (G proteins), which integrate signals between receptors and effector proteins, are composed of an alpha, a beta, and a gamma subunit. These subunits are encoded by families of related genes. This gene encodes a beta subunit. Beta subunits are important regulators of alpha subunits, as well as of certain signal transduction receptors and effectors. [provided by RefSeq, Jul 2008] (NCBI Entrez Gene Database, 59345)

Link: http://www.ncbi.nlm.nih.gov/gene/59345
Set type: interacting protein
Association: protein-protein associations from low-throughput or high-throughput protein-protein interaction data
Measurement: association by data aggregation

Genes (620):
NEDD1, TUBB, PARP1, OPN1MW, GAB1, MIDEAS, SLC25A5, PKM, EEF1A1P5, PPP1CA, FZD2, PHB1, RPS14, BRI3BP, PIK3R2, TUBG1, RBMX, PDCL, AAR2, GRAP2, TFRC, GRK7, SCYL2, SRPK2, TNFAIP2,
PGRMC1, CEP97, DNAJB2, RUVBL1, SKP2, ATP2A2, RPS9, IQGAP1, GNG5, DSG2, RPL15, THRAP3, HAUS5, HNRNPCL1, CPS1, ERRFI1, MGST1, ANAPC2, AKT3, GNAT3, GNAS, ADRB2, CACNA1B, FGF23, GRK6,
GNAO1, HAUS2, UBB, GCG, RPSA, ACTR3, BTK, CD247, SRRM1, TACC2, ABCG2, BAIAP2, EZR, RRAS2, BRK1, SUPT16H, LARP1, MYO1C, MRPS9, CHD4, SLC25A1, PDPK1, FGF4, NOP2, MYBBP1A,
HSPA9, PDLIM7, LACTB, IGHG4, AHNAK, CD86, SOS1, CPSF6, PPIA, PGAM5, PCM1, TXK, SNAP23, CA2, PIK3R3, WASF3, CEP43, NME2, S100A14, IGHG1, LRP6, U2AF2, RPN1, HNRNPF, WNT4,
RPL36AL, TEC, SEC61A1, KDELR2, VAMP3, PPP1R12A, PPL, PABPC1, SRSF2, FZD4, IGKC, TIMM21, ALPP, CACNA2D2, LDHB, IGHG3, RPL10, CLTC, ACTR2, PPP2CB, CDK1, EGFR, LUZP2, GRK4, MYH9,
SPTBN4, SLIRP, RSL1D1, MYH10, PLK1, RPL18A, HNRNPH2, CACNB3, UNC45A, DBN1, RPL10A, HNRNPA2B1, CACNA1A, FZD1, GNGT1, TIMM50, ATP5F1C, GNG7, GOLGA2, EEF1A1, SLC39A7, MTNR1B, RAP1A, FGF6, RPL23A,
FLNB, LUC7L3, DNAJB11, EWSR1, GPRC5A, DDX17, EIF3I, ILF3, COXFA4, OPN1LW, RPL24, CANX, PHGDH, PALM2AKAP2, MKI67, CDC37, EEF1G, RGS6, DHX9, SRSF7, SPRR2B, VAPA, CDC25C, CD80, CAPRIN1,
EIF4G1, YBX3, VAV3, ADRA2A, GSN, RPS5, WNT3, DDX3X, YWHAE, DHX15, DDX50, DDX18, ITM2C, PRPF8, WNT5A, GLYR1, STOM, GPSM1, DECR1, WDR36, WNT7B, ABI1, YWHAQ, RPL11, HSPA8,
KL, GNG8, GNB2, ANAPC4, HNRNPAB, EIF4G3, NUCLEOLIN, RPL3, RPS16, GNL2, ANXA8, AKT2, MYH14, GNG2, STAU1, CYC1, SLC25A3, CACNA1D, MIF, VAMP2, CD3G, GNAI3, AIFM1, TOP2B, RPL19,
PKMYT1, WNT7A, NCKAP1, TUBB4B, FGF17, ARSB, WNT9A, PRP4K, IGKV1-5, SPRR2A, ARF4, RPLP0P6, RPLP0, GNG3, WNT8B, FCGR3A, SUMO2, RPS13, ACSL3, SPECC1, TRIM28, CDK18, FGF10, PELP1, GCN1,
RPL8, NOP58, HNRNPD, NSRP1, TJP1, ACTC1, DNAJB6, TBL2, HSPD1, MISP, UBTF, TRIM24, RPS12, SVIL, FGF16, PPP2CA, AKT1, EPB41L5, RIPK3, GNB3, GNAT2, LRRC59, RHOA, PACSIN3, MYL6,
ALKBH7, ATP5F1B, PIK3R1, SPRR2E, GARNL3, DDX27, ANAPC7, ACTB, CALR, SPTAN1, ACTBL2, HNRNPU, DEK, KLB, WNT2, CKS1B, GNAL, FZD7, DHCR7, EEF1A2, RPN2, ILF2, VPS35, FLOT2, RPS8,
FZD9, FGF18, LAT, BCR, TPI1, FLOT1, HAUS1, PAN2, SPTBN1, G3BP2, SNRPD1, MYO6, CALM1, NUDC, FBL, SRSF1, HNRNPA1, ATP1A1, IRS4, CCNO, HACD3, WNT8A, CCNB2, HAUS3, RPL37A,
NPM1, FGFR2, RPL17, CDC23, ITPR2, PLCG1, IDE, WDR6, HAUS4, WEE1, GNL3, AKAP8, UBAP2L, WNT9B, CAPZA2, OPN3, RBBP4, TRIP12, ITPR1, PDIA6, PSIP1, FOLR1, GRK3, CDK17, EP400,
LRP5, WNT5B, CAPZB, WNT6, HSP90AB1, NEXN, RRP12, PKDREJ, IGLC6, HSPA5, DYNC1H1, WASF2, RPL27A, NAT10, ACTN1, CPM, MYO18A, ATP2A3, EEF2, WNT1, FZD6, DNAJC10, FUS, RPL36A, ANAPC1,
FCGR2A, GNAT1, ITPR3, SSR1, WNT16, RPL13A, UBL4A, PPP2R1A, RGR, GNAI1, RBBP7, TYMP, CYFIP2, DNAJA1, CDC27, HDAC2, CNTRL, YBX1, TOP1, SRRM2, RPS15A, LYPD3, RPS3A, CACNB2, SNRNP40,
HAUS8, FGFR1, UTP3, HNRNPA1L2, CUX1, RRH, LARP4B, FGF9, FGF22, LGALS1, ANXA4, SERPINB5, HNRNPK, SYK, PHB2, UPF1, YWHAZ, LARP4, LCK, RPS23, RBM28, BAG6, GAB2, VAV2, ANXA8L1,
ZMYM2, RPS20, RPS2, CACNA1G, TOP2A, ESPL1, CCNB1, STUB1, LYAR, FGF1, BSG, RPL7A, CD28, FKBPL, PKP2, GNGT2, MYO1B, MTNR1A, RHO, YTHDF2, COPA, DHX30, CNP, PPP5C, TUBA4A,
PRKDC, RPL5, GNAI2, EFTUD2, FGF3, VAMP1, FGFR4, MAD1L1, RBM14, CORO1C, CACNA1E, RAB10, FGF8, FBXO6, GPSM2, DNAJB8, MAGED2, DDX5, RPS24, RPL14, SHC1, TPM1, SLC3A2, FYN, UBASH3B,
GDI2, WNT11, NUP153, SRSF6, CACNA1C, VAMP8, BEGAIN, HSPA1B, ERBB2, ABI2, GCGR, HNRNPR, SKP1, CDK5, NSUN2, DNAH2, RPS26, SHOC2, SNAP29, RTN4RL2, GNG11, TF, NTPCR, WNT2B, WNT10B,
RPL22, CKS2, RPL13, GRB2, PFDN5, PPM1G, SSBP1, INTS1, GRK2, PGK1, G3BP1, STX3, SNAP25, HSP90AA1, HDAC1, MTR, EIF4A1, THEM6, AP2M1, RPL4, OPN5, POP1, SNRNP200, WASF1, CHCHD3,
GNB1, RPL36, LRRFIP2, FLNA, PIK3CA, LRRFIP1, HNRNPA0, HNRNPM, PIK3CB, ESR1, TUFM, RPS4X, TRIM29, LAT2, FZD10, IGLC3, FZD3, PLCG2, ATAD3A, TMOD3, RUVBL2, IGLC2, ALDH18A1, RBM39, FGF7,
ANXA2, FTSJ3, GNG4, GNG12, ATP9A, LYN, RAC1, FZD5, RAP1GAP, HNRNPA3, RPA2, FGFR1OP2, FGF19, LRPPRC, DKC1, HAUS6, BCLAF1, IGHG2, SRPK1, OPN1SW, S100A16, DDX21, KCNJ3, FMR1, SPTBN2,
TCOF1, CDKN1C, DDX54, FGF20, LCP2, GRK5, RCN1, CKB, FGF5, RPS6, CDKN1B, WNT3A, ITK, RPL6, TRIM69, WNT10A, KIF24, HNRNPUL1, CCNA2, JUP, MTDH, SGPL1, VAPB, NISCH, GNG10,
FZD8, PI4KA, FGFR3, RPL7, RPS3, FCGR1A, IGKV4-1, RPL18, HAUS7, IGLC1, UBC, VAV1, ADRA2C, GNG13, NUMA1, TMEM33, GTPBP4, DNAJA2, NOP56, FGF2
